Gene list: PIP2(18:0/20:2(11Z,14Z))
Species: Homo sapiens
Database: Harmonizome dataset HMDB Metabolites of Enzymes
Link: http://www.hmdb.ca/metabolites/HMDB10067
Set type: metabolite
Association: protein-metabolite associations by manual literature curation
Measurement: association by literature curation

Genes (80):
- PIP4P2 (phosphatidylinositol-4,5-bisphosphate 4-phosphatase 2)
- PITPNA (phosphatidylinositol transfer protein alpha)
- PLCXD1 (phosphatidylinositol specific phospholipase C X domain containing 1)
- PITPNB (phosphatidylinositol transfer protein beta)
- ATP10B (ATPase phospholipid transporting 10B (putative))
- PIK3CG (phosphatidylinositol-4,5-bisphosphate 3-kinase catalytic subunit gamma)
- PTDSS1 (phosphatidylserine synthase 1)
- PLSCR1 (phospholipid scramblase 1)
- PIK3CD (phosphatidylinositol-4,5-bisphosphate 3-kinase catalytic subunit delta)
- PIGL (phosphatidylinositol glycan anchor biosynthesis class L)
- PIGT (phosphatidylinositol glycan anchor biosynthesis class T)
- PLCD3 (phospholipase C delta 3)
- PLCXD3 (phosphatidylinositol specific phospholipase C X domain containing 3)
- ATP9A (ATPase phospholipid transporting 9A)
- PIGN (phosphatidylinositol glycan anchor biosynthesis class N)
- PLCZ1 (phospholipase C zeta 1)
- PIK3C3 (phosphatidylinositol 3-kinase catalytic subunit type 3)
- PIGM (phosphatidylinositol glycan anchor biosynthesis class M)
- PIGC (phosphatidylinositol glycan anchor biosynthesis class C)
- PIGG (phosphatidylinositol glycan anchor biosynthesis class G (EMM blood group))
- TPTE2 (transmembrane phosphoinositide 3-phosphatase and tensin homolog 2)
- PITPNM2 (phosphatidylinositol transfer protein membrane associated 2)
- PLCB1 (phospholipase C beta 1)
- PLCXD2 (phosphatidylinositol specific phospholipase C X domain containing 2)
- PITPNC1 (phosphatidylinositol transfer protein cytoplasmic 1)
- PLCH1 (phospholipase C eta 1)
- ATP8A2 (ATPase phospholipid transporting 8A2)
- ATP8B3 (ATPase phospholipid transporting 8B3)
- PIGX (phosphatidylinositol glycan anchor biosynthesis class X)
- PLSCR2 (phospholipid scramblase 2)
- PIGY (phosphatidylinositol glycan anchor biosynthesis class Y)
- ATP8B2 (ATPase phospholipid transporting 8B2)
- PIGF (phosphatidylinositol glycan anchor biosynthesis class F)
- ATP8A1 (ATPase phospholipid transporting 8A1)
- PIK3CB (phosphatidylinositol-4,5-bisphosphate 3-kinase catalytic subunit beta)
- ATP8B4 (ATPase phospholipid transporting 8B4 (putative))
- PIGV (phosphatidylinositol glycan anchor biosynthesis class V)
- PIGW (phosphatidylinositol glycan anchor biosynthesis class W)
- PLA1A (phospholipase A1 member A)
- PITPNM3 (PITPNM family member 3)
- PIGO (phosphatidylinositol glycan anchor biosynthesis class O)
- PIGQ (phosphatidylinositol glycan anchor biosynthesis class Q)
- PLCB2 (phospholipase C beta 2)
- PLCG2 (phospholipase C gamma 2)
- PIGH (phosphatidylinositol glycan anchor biosynthesis class H)
- PLSCR4 (phospholipid scramblase 4)
- PLCD1 (phospholipase C delta 1)
- PISD (phosphatidylserine decarboxylase)
- PIP4P1 (phosphatidylinositol-4,5-bisphosphate 4-phosphatase 1)
- PITPNM1 (phosphatidylinositol transfer protein membrane associated 1)
- PIGS (phosphatidylinositol glycan anchor biosynthesis class S)
- PLCG1 (phospholipase C gamma 1)
- PIGB (phosphatidylinositol glycan anchor biosynthesis class B)
- PIGA (phosphatidylinositol glycan anchor biosynthesis class A)
- PLCB3 (phospholipase C beta 3)
- PLSCR5 (phospholipid scramblase family member 5)
- INPP5D (inositol polyphosphate-5-phosphatase D)
- PREX1 (phosphatidylinositol-3,4,5-trisphosphate dependent Rac exchange factor 1)
- PTDSS2 (phosphatidylserine synthase 2)
- PIGU (phosphatidylinositol glycan anchor biosynthesis class U)
- PLCH2 (phospholipase C eta 2)
- PLTP (phospholipid transfer protein)
- CAVIN2 (caveolae associated protein 2)
- PLEKHA8 (pleckstrin homology domain containing A8)
- ATP11C (ATPase phospholipid transporting 11C (ATP11C blood group))
- ACAP1 (ArfGAP with coiled-coil, ankyrin repeat and PH domains 1)
- PLCE1 (phospholipase C epsilon 1)
- ATP10D (ATPase phospholipid transporting 10D (putative))
- INPPL1 (inositol polyphosphate phosphatase like 1)
- PLCB4 (phospholipase C beta 4)
- PIK3CA (phosphatidylinositol-4,5-bisphosphate 3-kinase catalytic subunit alpha)
- PLCD4 (phospholipase C delta 4)
- ASAP1 (ArfGAP with SH3 domain, ankyrin repeat and PH domain 1)
- ATP11B (ATPase phospholipid transporting 11B (putative))
- ATP8B1 (ATPase phospholipid transporting 8B1)
- PTEN (phosphatase and tensin homolog)
- PIGZ (phosphatidylinositol glycan anchor biosynthesis class Z (Gwada blood group))
- PLSCR3 (phospholipid scramblase 3)
- ATP10A (ATPase phospholipid transporting 10A (putative))
- ATP11A (ATPase phospholipid transporting 11A)
